Organism: Homo sapiens
Source: Harmonizome dataset TargetScan Predicted Nonconserved microRNA Targets
Set type: microRNA
Association: target gene-microRNA associations predicted using nonconserved miRNA seed sequences
Measurement: association by computational motif search

Genes (253):
SVOPL, MDM2, C18orf63, KCTD6, DPPA4, COL4A2, SDE2, RMDN2, RAD51B, ATP1A2, OR5B12, ZNF582, PPP4R1, TFPI2, TTBK2, MTMR2, CXCL11, IL18RAP, MCTP2, MTO1, PDGFRA, G0S2, GGPS1, CCDC88A, CFAP300,
DNM3, RBM46, METTL4, ACKR4, PLPPR4, OXTR, TMLHE, CLEC5A, PTK2, BMP8B, CTSL, TTC31, KCNJ1, SLC6A16, FAM76A, ZSCAN22, TLCD2, ARHGEF19, TSTD2, ZFP3, AKR1C3, BEX4, OGN, MAP7D3, PDXDC1,
DPP3, DNAJC18, TUBGCP5, NHLRC2, MME, HBEGF, ZNF211, RBP1, CSTB, TMF1, PLEKHG2, IFNAR2, CDCP2, CYP2U1, FAM114A2, TGFBR1, HLA-E, ZNF236, ESRP1, GSDMD, NRARP, ZNF606, GFI1B, GINS1, SEC14L5,
RAB30, FOXL2, IL40, RIMOC1, ABI1, PEX5, RIOK2, MRPL42, ZNF208, FAM216B, SMAP1, GAREM1, MEAF6, SYS1, C8orf34, MRAP2, MASP1, MKX, UTP25, PANK1, TMEM165, DNMT3B, CTF1, CHMP5, ZXDB,
MRPL17, SMAD9, LINC01588, KIF5A, CAPZA2, GABRA3, EHD4, CFTR, ZBTB35, CDC37, FLI1, AGPAT5, ZMAT2, ATXN7L1, PATJ, GPD1, DLG3, DYNC1LI2, NIBAN1, ERCC6, RAD18, DNALI1, INMT, HSPA4L, CDC25C,
TMEM268, ZRANB2, SLC5A5, PRKN, KLHL9, ARL4A, FIGN, ARG2, IDH3A, ARPC5L, GAREM2, SIM2, ELOA, CCDC126, GPX3, PROP1, TBC1D8, TEX2, MAGI1, ZCCHC2, CHUK, SGPP1, RSPO4, TANGO6, LRRC58,
MMS19, CHD6, GID8, ZNF365, PIPOX, RBM12B, RARB, DYDC2, MAP4K5, CD226, TMEM35B, GNAT1, SHFL, ABCB4, ABHD3, RSKR, NMUR1, ERICH3, ABCC1, CNBP, GPR55, UTP4, ACOX3, NECTIN2, TMEM132E-DT,
C17orf58, ACP1, ENPP4, MIS18A, FZD4, FZD7, GHRHR, GABRB1, DHRS4L2, CLEC14A, PREB, LUZP4, THAP11, UFL1, RET, DHRS4, ABT1, CALU, DHRS4L1, STX18, CDRT15P3, KIF5B, CTXN2, LINC03124, CLEC4E,
GCFC2, MON1B, L3MBTL1, C7, SH3BP2, CNOT8, CC2D2B, ADM5, ABCC2, RLIG1, SNTB2, SLC5A6, XPO7, FUCA1, DCUN1D2, ABCG4, WDR20, VRTN, PEX11B, TVP23A, MYO7A, DNASE2, CHMP4A, CACNG3, TMC7,
GAD1, BHLHE41, KIR2DS4, KIR2DS2, PRKAG2, ELF3, RNF41, CR1, TIMP3, HCAR3, LPP, SPRY3, MSANTD4, XRCC6, MCEMP1, GALNT15, RNF6, ADPRH, HCAR2, SPOCK2, PARP1, LGSN, DNAJC27, MRPS18C, CDK19,
C1orf162, NME9, FAM107A

Gene list: hsa-miR-3529
Link: http://www.targetscan.org/cgi-bin/targetscan/vert_70/targetscan.cgi?mirg=hsa-miR-3529
